# Krueppel-associated box domain binding

Organism: Macaca mulatta
Source: Gene Ontology annotations
Aspect: molecular function
Evidence codes: IEA electronic annotation

Binding to a Krueppel-associated box (KRAB) domain of a protein. The approximately 75 amino acid KRAB domain is enriched in charged amino acids, and is found in the N-terminal regions of many zinc finger-containing transcription factors.

Genes annotated directly (2):
- TRIM28 (tripartite motif containing 28): enables, IEA
- HDAC1 (histone deacetylase 1): enables, IEA

Identifier: GO:0035851
Synonyms: KRAB domain binding; Krueppel-associated box binding
Parent terms: is a protein domain specific binding
